# histone H4 deacetylation (GO:0070933)

Organism: Homo sapiens
Source: miEAA, GO Annotations indirect mature

microRNAs (71):
hsa-miR-190a-3p, hsa-miR-548f-3p, hsa-miR-548ar-3p, hsa-let-7a-5p, hsa-let-7b-5p, hsa-miR-892c-5p, hsa-let-7e-5p, hsa-miR-4500, hsa-miR-3149, hsa-miR-21-5p, hsa-miR-548av-3p, hsa-miR-675-5p, hsa-miR-548a-3p, hsa-miR-3689d, hsa-let-7f-5p, hsa-miR-98-5p, hsa-miR-6831-5p, hsa-miR-6851-5p, hsa-miR-874-3p, hsa-miR-5002-5p, hsa-miR-30a-5p, hsa-miR-6515-5p, hsa-miR-381-3p, hsa-let-7i-5p, hsa-miR-140-5p,
hsa-miR-4650-3p, hsa-miR-3606-3p, hsa-miR-524-5p, hsa-miR-5680, hsa-miR-19a-3p, hsa-miR-3927-3p, hsa-miR-92a-3p, hsa-miR-513c-3p, hsa-miR-22-3p, hsa-miR-615-3p, hsa-miR-520d-5p, hsa-miR-7-5p, hsa-miR-5692a, hsa-miR-30c-5p, hsa-miR-125a-5p, hsa-miR-302b-3p, hsa-miR-338-5p, hsa-miR-513a-3p, hsa-miR-4443, hsa-miR-3129-3p, hsa-let-7g-5p, hsa-miR-24-3p, hsa-miR-29b-3p, hsa-miR-1251-3p, hsa-miR-196a-5p,
hsa-miR-449b-5p, hsa-miR-4282, hsa-miR-4686, hsa-miR-449a, hsa-miR-320a-3p, hsa-miR-19b-3p, hsa-miR-548e-3p, hsa-miR-520h, hsa-let-7c-5p, hsa-miR-4458, hsa-miR-548az-3p, hsa-miR-1-3p, hsa-let-7d-5p, hsa-miR-5583-5p, hsa-miR-587, hsa-miR-5011-5p, hsa-miR-671-5p, hsa-miR-206, hsa-miR-1277-5p, hsa-miR-34a-5p, hsa-miR-9-5p
